Relations of Homo sapiens SUGP2 in curated interaction databases, through Pathway Commons

SUGP2 interacts with ADARB1 (BioGRID) [PMID 32433965]; AIM2 (IntAct/BioGRID) [PMID 25665578]; APOBEC3D (BioGRID) [PMID 33961781]; AR (BioGRID) [PMID 35785414]; ARL4D (BioGRID) [PMID 35844135]; ATXN1 (IntAct/BioGRID) [PMID 16713569]; ATXN1L (BioGRID) [PMID 16713569]; AURKA (BioGRID) [PMID 32989298]; AURKB (IntAct/BioGRID) [PMID 29568061]; B2M (IntAct) [PMID 28169297]; B9D2 (IntAct/BioGRID) [PMID 26638075]; BCOR (IntAct/BioGRID) [PMID 27505670]; BLK (BioGRID) [PMID 33961781]; BMI1 (BioGRID) [PMID 24457600]; BRD4 (BioGRID) [PMID 32416067]; BRPF3 (BioGRID) [PMID 31753913]; CBX6 (BioGRID) [PMID 33961781]; CCDC8 (BioGRID) [PMID 24711643]; CCND1 (BioGRID) [PMID 21654808]; CDK7 (IntAct/BioGRID) [PMID 29568061]; CDK8 (IntAct/BioGRID) [PMID 29568061]; CEP63 (IntAct) [PMID 35709258]; CFTR (IntAct) [PMID 36012204]; CHD3 (BioGRID) [PMID 28977666]; CHD4 (BioGRID) [PMID 28977666].
SUGP2 interacts with CIT (BioGRID) [PMID 31586073]; CLEC11A (IntAct/BioGRID) [PMID 26186194, 28514442, 33961781]; COL5A1 (IntAct/BioGRID) [PMID 30021884]; COPB2 (BioGRID) [PMID 35271311]; COPE (BioGRID) [PMID 35271311]; CPEB1 (IntAct/BioGRID) [PMID 35140242]; CPSF6 (BioGRID) [PMID 35271311]; DDX21 (BioGRID) [PMID 35271311]; DDX41 (IntAct) [PMID 25920683]; DHX9 (BioGRID) [PMID 22939629]; DTX2 (BioGRID) [PMID 35198878]; EGFR (BioGRID) [PMID 24797263]; ELAVL2 (IntAct/BioGRID) [PMID 28514442, 33961781]; ESR2 (BioGRID) [PMID 29509190]; EXOSC8 (BioGRID) [PMID 34133714]; FAM83A (BioGRID) [PMID 33961781]; FBXW7 (BioGRID) [PMID 33658012]; FGFBP1 (BioGRID) [PMID 33961781]; FHL3 (BioGRID) [PMID 33961781]; FOXB1 (BioGRID) [PMID 25609649]; FOXL1 (BioGRID) [PMID 25609649]; FOXL2 (BioGRID) [PMID 25609649]; FOXP3 (BioGRID) [PMID 25609649]; FOXQ1 (BioGRID) [PMID 25609649]; G3BP1 (BioGRID) [PMID 26777405].
SUGP2 interacts with GATA1 (IntAct/BioGRID) [PMID 35140242]; GATA3 (IntAct/BioGRID) [PMID 35140242]; GATA4 (BioGRID) [PMID 35182466]; GLDC (BioGRID) [PMID 34244482]; GOLGA2 (IntAct/BioGRID) [PMID 32296183]; GSK3A (IntAct/BioGRID) [PMID 30824926]; GSPT2 (BioGRID) [PMID 33961781]; HDLBP (BioGRID) [PMID 36244648]; HERC2P9 (BioGRID) [PMID 33961781]; HIPK4 (BioGRID) [PMID 23602568]; HMGN1 (IntAct/BioGRID) [PMID 30021884]; HNRNPA1 (IntAct/BioGRID) [PMID 22446626, 26496610, 34079125]; HNRNPC (BioGRID) [PMID 33961781]; HNRNPL (BioGRID) [PMID 28611215]; ILF2 (BioGRID) [PMID 33961781]; IQCF2 (BioGRID) [PMID 33961781]; KBTBD4 (BioGRID) [PMID 35379950]; KIF14 (BioGRID) [PMID 31586073]; KIF20A (BioGRID) [PMID 31586073]; KIF23 (BioGRID) [PMID 31586073]; LARP4B (BioGRID) [PMID 33961781]; LIN28A (IntAct/BioGRID) [PMID 33961781, 34816099]; LZTR1 (IntAct/BioGRID) [PMID 20211142]; MAGEA9 (BioGRID) [PMID 33961781]; MAGEA9B (BioGRID) [PMID 33961781].
SUGP2 interacts with MAP7 (BioGRID) [PMID 33961781]; MAPKAPK2 (BioGRID) [PMID 33961781]; MATR3 (IntAct/BioGRID) [PMID 26496610, 29511296, 29884807]; MEN1 (BioGRID) [PMID 35850772]; MIR1-1 (BioGRID) [PMID 28431233]; MIR1-2 (BioGRID) [PMID 28431233]; MIR106A (BioGRID) [PMID 28431233]; MIR106B (BioGRID) [PMID 28431233]; MIR107 (BioGRID) [PMID 28431233]; MIR128-2 (BioGRID) [PMID 28431233]; MIR138-2 (BioGRID) [PMID 28431233]; MIR141 (BioGRID) [PMID 28431233]; MIR143 (BioGRID) [PMID 28431233]; MIR155 (BioGRID) [PMID 28431233]; MIR15B (BioGRID) [PMID 28431233]; MIR16-1 (BioGRID) [PMID 28431233]; MIR16-2 (BioGRID) [PMID 28431233]; MIR17 (BioGRID) [PMID 28431233]; MIR19A (BioGRID) [PMID 28431233]; MIR19B1 (BioGRID) [PMID 28431233]; MIR19B2 (BioGRID) [PMID 28431233]; MIR200C (BioGRID) [PMID 28431233]; MIR205 (BioGRID) [PMID 28431233]; MIR206 (BioGRID) [PMID 28431233]; MIR20A (BioGRID) [PMID 28431233].
SUGP2 interacts with MIR20B (BioGRID) [PMID 28431233]; MIR21 (BioGRID) [PMID 28431233]; MIR214 (BioGRID) [PMID 28431233]; MIR221 (BioGRID) [PMID 28431233]; MIR222 (BioGRID) [PMID 28431233]; MIR25 (BioGRID) [PMID 28431233]; MIR29A (BioGRID) [PMID 28431233]; MIR29B1 (BioGRID) [PMID 28431233]; MIR29B2 (BioGRID) [PMID 28431233]; MIR29C (BioGRID) [PMID 28431233]; MIR34B (BioGRID) [PMID 28431233]; MIR363 (BioGRID) [PMID 28431233]; MIR429 (BioGRID) [PMID 28431233]; MIR451A (BioGRID) [PMID 28431233]; MIR7-2 (BioGRID) [PMID 28431233]; MIR9-1 (BioGRID) [PMID 28431233]; MIR9-3 (BioGRID) [PMID 28431233]; MIR92A1 (BioGRID) [PMID 28431233]; MIR92A2 (BioGRID) [PMID 28431233]; MIR93 (BioGRID) [PMID 28431233]; MIRLET7A1 (BioGRID) [PMID 28431233]; MIRLET7A2 (BioGRID) [PMID 28431233]; MIRLET7A3 (BioGRID) [PMID 28431233]; MIRLET7C (BioGRID) [PMID 28431233]; MIRLET7D (BioGRID) [PMID 28431233].
SUGP2 interacts with MIRLET7E (BioGRID) [PMID 28431233]; MIRLET7F1 (BioGRID) [PMID 28431233]; MIRLET7F2 (BioGRID) [PMID 28431233]; MIRLET7G (BioGRID) [PMID 28431233]; MIRLET7I (BioGRID) [PMID 28431233]; MOV10 (BioGRID) [PMID 22939629]; MYC (BioGRID) [PMID 29467282, 30415952, 36424410]; MYCN (BioGRID) [PMID 35013218]; NAA40 (BioGRID) [PMID 33916271]; NBEAL2 (IntAct) [PMID 29187380]; NCBP3 (IntAct) [PMID 32960270]; NDUFAF2 (BioGRID) [PMID 22939629]; NONO (BioGRID) [PMID 22939629]; NR4A2 (IntAct) [PMID 20195357]; NUP62CL (BioGRID) [PMID 33961781]; NXF2 (IntAct/BioGRID) [PMID 28514442, 33961781]; NXF2B (IntAct/BioGRID) [PMID 28514442, 33961781]; OBSL1 (BioGRID) [PMID 24711643]; PABPC5 (BioGRID) [PMID 33961781]; PAIP1 (BioGRID) [PMID 33961781]; PINK1 (BioGRID) [PMID 31300519]; PLEKHA4 (BioGRID) [PMID 31091453]; PPP2R2B (IntAct) [PMID 19156129]; PRKN (BioGRID) [PMID 35256949]; PRR3 (BioGRID) [PMID 33961781].
SUGP2 interacts with PSKH2 (IntAct/BioGRID) [PMID 32707033]; PTBP3 (IntAct/BioGRID) [PMID 22575643, 33961781]; PTEN (BioGRID) [PMID 31685992, 32249768]; PURG (BioGRID) [PMID 33961781]; PYHIN1 (BioGRID) [PMID 28077445]; RAB3IL1 (IntAct/BioGRID) [PMID 26186194, 28514442, 33961781]; RAF1 (BioGRID) [PMID 36244648]; RBM39 (BioGRID) [PMID 28302793]; RBM47 (BioGRID) [PMID 33961781]; RBM4B (BioGRID) [PMID 33961781]; RBMS2 (BioGRID) [PMID 33961781]; RC3H1 (BioGRID) [PMID 30209976]; RC3H2 (BioGRID) [PMID 30209976]; RICTOR (BioGRID) [PMID 35973513]; RNF2 (BioGRID) [PMID 24457600]; RNF43 (BioGRID) [PMID 35676246]; RPLP0 (BioGRID) [PMID 33961781]; RUVBL2 (BioGRID) [PMID 28561026]; SAMD3 (BioGRID) [PMID 33961781]; SENP3 (BioGRID) [PMID 33961781]; SIRT7 (BioGRID) [PMID 22586326]; SLC25A3 (BioGRID) [PMID 22939629]; SNCA (BioGRID) [PMID 36634849]; SNIP1 (BioGRID) [PMID 30404004]; SNRNP40 (BioGRID) [PMID 37689310].
SUGP2 interacts with SOX2 (IntAct/BioGRID) [PMID 23667531]; SRSF7 (BioGRID) [PMID 33961781]; SSRP1 (BioGRID) [PMID 35271311]; STAU1 (BioGRID) [PMID 36232890]; STIP1 (BioGRID) [PMID 33239621]; TERF2IP (BioGRID) [PMID 34079125]; TIMM10 (BioGRID) [PMID 22939629]; TIMM10B (BioGRID) [PMID 22939629]; TIPARP (BioGRID) [PMID 35439318]; TMEM126B (BioGRID) [PMID 22939629]; TNIP2 (BioGRID) [PMID 27609421]; TOP3B (BioGRID) [PMID 35748872]; TRIM25 (BioGRID) [PMID 29117863]; TRIM28 (BioGRID) [PMID 25882849, 29955894]; TRIM50 (BioGRID) [PMID 28431233]; TRIM67 (BioGRID) [PMID 36215168]; TUBG1 (IntAct/BioGRID) [PMID 29568061]; USP37 (BioGRID) [PMID 26299517]; USP53 (BioGRID) [PMID 35654790]; VIRMA (BioGRID) [PMID 29507755]; XRCC6 (BioGRID) [PMID 30585729]; ZC3H18 (BioGRID) [PMID 29298432]; ZNF346 (BioGRID) [PMID 33961781]; ZNF668 (BioGRID) [PMID 33961781]; ZRANB1 (BioGRID) [PMID 33853758, 35944360].